# membraneassociated

Organism: Homo sapiens
Source: Harmonizome dataset GeneRIF Biological Term Annotations
Set type: biological term
Association: gene-biological term associations from literature-supported statements describing functions of genes
Measurement: association by literature curation

Genes (131):
ABI1, ABL1, AIM2, AKAP5, ANXA2, AP2A2, AP2B1, APC, AR, ARRDC3, ARSG, ATP1A1, ATP1A2, ATP2B4, BAK1, BAX, BCAP31, BCL2L1, BID, BIN1, CA4, CA9, CADM1, CADM3, CARD11,
CASK, CAV1, CD14, CD44, CD81, CDH2, CDH5, CDK5R1, CLEC7A, CTNNBIP1, CX3CL1, CYCS, DIABLO, DIAPH1, DLG1, DLG4, DYNC1LI2, DYNLL1, ERBIN, ESR2, FAAH2, FASLG, FXYD1, GGT7, GLB1,
GOT2, GPX8, HEXB, HFE, HGF, HJV, HPN, HTT, IFNL1, IFNL2, IFNLR1, IL1A, IL2RG, IQGAP1, JMJD6, KCNN4, LEP, LGALS8, LILRB2, MAGI2, MARCHF4, MARCHF8, MIR134, MIR487B, MIR655,
MMP1, MMP14, MPP3, MUC1, MUC16, MUC4, NAT10, NCAM1, NCS1, NEU3, NLRP3, PCBP1, PHB1, PIK3R1, PLA1A, PLA2G6, PLAU, PLEK2, POLR2M, POR, PRKCA, PRMT8, PTGES2, RAB11FIP3, ROR2,
RUVBL2, SGMS1, SGMS2, SHBG, SLC10A1, SLC28A3, SNAP25, SORT1, SPCS1, SPHK1, SQLE, ST14, ST8SIA2, SUN1, TFR2, TFRC, TGOLN2, THSD7A, THY1, TJP1, TLCD3A, TMEM100, TNF, TNFRSF1B, TPSAB1,
TUBA1A, VANGL1, VCP, VDAC1, XIAP, ZAN
